Disease: developmental and epileptic encephalopathy 87
Species: Mus musculus
Database: Alliance of Genome Resources disease annotations
Description: A developmental and epileptic encephalopathy characterized by global developmental delay, severely impaired motor and cognitive development, hypotonia, and onset of frequent refractory seizures or infantile spasms between 6 and 15 months of age that has material basis in heterozygous mutation in the CDK19 gene on chromosome 6q21.
Identifier: DOID:0112221
Synonyms: DEE87; early infantile epileptic encephalopathy 87; EIEE87
Parent terms: is a early infantile epileptic encephalopathy; is a autosomal dominant disease; is a developmental and epileptic encephalopathy
Evidence codes: IEA electronic annotation

Associated genes (2):
- Cdk19 (cyclin dependent kinase 19): implicated via orthology, IEA based on CDK19 (Hsa), Cdk8 (Dme)
- Cdk8 (cyclin dependent kinase 8): implicated via orthology, IEA based on Cdk8 (Dme)
